# mismatch repair

Organism: Sus scrofa
Source: Gene Ontology annotations
Aspect: biological process
Evidence codes: IBA biological aspect of ancestor; IEA electronic annotation

A system for the correction of errors in which an incorrect base, which cannot form hydrogen bonds with the corresponding base in the parent strand, is incorporated into the daughter strand. The mismatch repair system promotes genomic fidelity by repairing base-base mismatches, insertion-deletion loops and heterologies generated during DNA replication and recombination.

Genes annotated directly (2):
- EXO1 (exonuclease 1): involved in, IBA; IEA
- RPA3 (replication protein A3): involved in, IBA; IEA

Genes annotated directly: involved in, IEA; IBA (7):
- MSH6 (mutS homolog 6)
- MLH1 (mutL homolog 1)
- MLH3 (mutL homolog 3)
- MSH3 (mutS homolog 3)
- PMS1 (PMS1 homolog 1, mismatch repair system component)
- MSH2 (mutS homolog 2)
- PMS2 (PMS1 homolog 2, mismatch repair system component)

Genes annotated directly: involved in, IEA (6):
MSH4, MSH5, RNASEH2A, RPA1, SETD2, WRN

Genes annotated directly: involved in, IBA (4):
A0A8W4F847, MUTYH, PCNA, XPC

Further genes annotated to more specific terms (1):
MCM9

Identifier: GO:0006298
Synonyms: MMR
Parent terms: is a DNA repair
Child terms with annotated genes: meiotic mismatch repair (2); mismatch repair involved in maintenance of fidelity involved in DNA-dependent DNA replication (2)
